microRNA set: macrophage derived foam cell differentiation (GO:0010742)
Species: Sus scrofa
Database: miEAA, GO Annotations indirect mature

microRNAs (1):
- ssc-miR-130b-3p
